# carbohydrate derivative catabolic process

Organism: Sus scrofa
Source: Gene Ontology annotations
Aspect: biological process
Evidence codes: IEA electronic annotation

The chemical reactions and pathways resulting in the breakdown of carbohydrate derivative.

Genes annotated directly (1):
- IDS (iduronate 2-sulfatase): involved in, IEA

Further genes annotated to more specific terms (146):
- A0A286ZW56
- A0A287AB25
- A0A287AV28
- ADA (adenosine deaminase)
- ADA2 (adenosine deaminase 2)
- ADAMTS12 (ADAM metallopeptidase with thrombospondin type 1 motif 12)
- ADAMTS20 (ADAM metallopeptidase with thrombospondin type 1 motif 20)
- ADAMTS4 (ADAM metallopeptidase with thrombospondin type 1 motif 4)
- ADPGK (ADP dependent glucokinase)
- ALDH1A1 (aldehyde dehydrogenase 1 family member A1)
- ALDOA (aldolase, fructose-bisphosphate A)
- ALDOB (aldolase, fructose-bisphosphate B)
- ALDOC (aldolase, fructose-bisphosphate C)
- AMDHD2 (amidohydrolase domain containing 2)
- BPGM (bisphosphoglycerate mutase)
- CD44 (CD44 molecule)
- CDA (cytidine deaminase)
- CEMIP (cell migration inducing hyaluronidase 1)
- CEMIP2 (cell migration inducing hyaluronidase 2)
- CHI3L1 (chitinase 3 like 1)
- CHI3L2 (chitinase 3 like 2)
- CHIA (chitinase acidic)
- CHIT1 (chitinase 1)
- CTBS (chitobiase)
- CTSV (cathepsin V)
- DCTPP1 (dCTP pyrophosphatase 1)
- DERA (deoxyribose-phosphate aldolase)
- DPYD (dihydropyrimidine dehydrogenase)
- DPYS (dihydropyrimidinase)
- DUT (deoxyuridine triphosphatase)
- EDEM2 (ER degradation enhancing alpha-mannosidase like protein 2)
- EDEM3 (ER degradation enhancing alpha-mannosidase like protein 3)
- ENO1 (enolase 1)
- ENO2 (enolase 2)
- ENO3 (enolase 3)
- ENO4 (enolase 4)
- ENPP4 (ectonucleotide pyrophosphatase/phosphodiesterase 4)
- ENTPD1 (ectonucleoside triphosphate diphosphohydrolase 1)
- ENTPD4 (ectonucleoside triphosphate diphosphohydrolase 4)
- ENTPD6 (ectonucleoside triphosphate diphosphohydrolase 6)
- ENTPD7 (ectonucleoside triphosphate diphosphohydrolase 7)
- F1RI37
- FBXO17 (F-box protein 17)
- FBXO44 (F-box protein 44)
- FUCA1 (alpha-L-fucosidase 1)
- FUCA2 (alpha-L-fucosidase 2)
- GALC (galactosylceramidase)
- GALNS (galactosamine (N-acetyl)-6-sulfatase)
- GAPDH (glyceraldehyde-3-phosphate dehydrogenase)
- GAPDHS (glyceraldehyde-3-phosphate dehydrogenase, spermatogenic)
- GBA1 (glucosylceramidase beta 1)
- GBA2 (glucosylceramidase beta 2)
- GBA3 (glucosylceramidase beta 3)
- GDA (guanine deaminase)
- GLA (galactosidase alpha)
- GLB1 (galactosidase beta 1)
- GM2A (ganglioside GM2 activator)
- GNPDA1 (glucosamine-6-phosphate deaminase 1)
- GNPDA2 (glucosamine-6-phosphate deaminase 2)
- GNS (glucosamine (N-acetyl)-6-sulfatase)
- GPC1 (glypican 1)
- GPD1 (glycerol-3-phosphate dehydrogenase 1)
- GPD1L (glycerol-3-phosphate dehydrogenase 1 like)
- GPI (glucose-6-phosphate isomerase)
- GUSB (glucuronidase beta)
- HEXA (hexosaminidase subunit alpha)
- HEXB (hexosaminidase subunit beta)
- HGSNAT (heparan-alpha-glucosaminide N-acetyltransferase)
- HINT1 (histidine triad nucleotide binding protein 1)
- HK1 (hexokinase 1)
- HK2 (hexokinase 2)
- HK3 (hexokinase 3)
- HKDC1 (hexokinase domain containing 1)
- HMMR (hyaluronan mediated motility receptor)
- HPRT1 (hypoxanthine phosphoribosyltransferase 1)
- HPSE (heparanase)
- HYAL1 (hyaluronidase 1)
- HYAL2 (hyaluronidase 2)
- HYAL3 (hyaluronidase 3)
- HYAL4 (hyaluronidase 4)
- ITPA (inosine triphosphatase)
- LOC100154844 (heparan-alpha-glucosaminide N-acetyltransferase)
- LOC100523177 (lysozyme g-like protein 2)
- LYVE1 (lymphatic vessel endothelial hyaluronan receptor 1)
- MAN2B1 (mannosidase alpha class 2B member 1)
- MAN2B2 (mannosidase alpha class 2B member 2)
- MANBA (mannosidase beta)
- MAPDA (N6-Methyl-AMP deaminase)
- MATCAP2 (microtubule associated tyrosine carboxypeptidase 2)
- MMP12 (matrix metallopeptidase 12)
- NAGA (alpha-N-acetylgalactosaminidase)
- NAGK (N-acetylglucosamine kinase)
- NAGLU (N-acetyl-alpha-glucosaminidase)
- NCCRP1 (NCCRP1, F-box associated domain containing)
- NEU1 (neuraminidase 1)
- NEU2 (neuraminidase 2)
- NEU3 (neuraminidase 3)
- NEU4 (neuraminidase 4)
- NGLY1 (N-glycanase 1)
- NPL (N-acetylneuraminate pyruvate lyase)
- NT5C (5', 3'-nucleotidase, cytosolic)
- NT5C1A (5'-nucleotidase, cytosolic IA)
- NT5C1B (5'-nucleotidase, cytosolic IB)
- NT5C2 (5'-nucleotidase, cytosolic II)
- NT5DC4 (5'-nucleotidase domain containing 4)
- NT5E (5'-nucleotidase ecto)
- NT5M (5',3'-nucleotidase, mitochondrial)
- NUDT15 (nudix hydrolase 15)
- NUDT18 (nudix hydrolase 18)
- OVGP1 (oviductal glycoprotein 1)
- PDE2A (phosphodiesterase 2A)
- PDE4A (phosphodiesterase 4A)
- PDE4B (phosphodiesterase 4B)
- PDE4C (phosphodiesterase 4C)
- PDE4D (phosphodiesterase 4D)
- PDE8A (phosphodiesterase 8A)
- PDE8B (phosphodiesterase 8B)
- PDE9A (phosphodiesterase 9A)
- PFKFB2 (6-phosphofructo-2-kinase/fructose-2,6-biphosphatase 2)
- PFKL (phosphofructokinase, liver type)
- PFKM (phosphofructokinase, muscle)
- PFKP (phosphofructokinase, platelet)
- PGAM1 (phosphoglycerate mutase 1)
- PGAM2 (phosphoglycerate mutase 2)
- PGK1 (phosphoglycerate kinase 1)
- PGK2 (phosphoglycerate kinase 2)
- PGLYRP1 (peptidoglycan recognition protein 1)
- PGLYRP2 (peptidoglycan recognition protein 2)
- PGLYRP3 (peptidoglycan recognition protein 3)
- PGLYRP4 (peptidoglycan recognition protein 4)
- PKLR (pyruvate kinase L/R)
- PKM (pyruvate kinase M1/2)
- RENBP (renin binding protein)
- SAMHD1 (SAM and HD domain containing deoxynucleoside triphosphate triphosphohydrolase 1)
- SGSH (N-sulfoglucosamine sulfohydrolase)
- SLC9A1 (solute carrier family 9 member A1)
- STT3B (STT3 oligosaccharyltransferase complex catalytic subunit B)
- SULF1 (sulfatase 1)
- SULF2 (sulfatase 2)
- TGFB1 (transforming growth factor beta 1)
- TPI1 (triosephosphate isomerase 1)
- UCP2 (uncoupling protein 2)
- UPP1 (uridine phosphorylase 1)
- UPP2 (uridine phosphorylase 2)
- URAD (ureidoimidazoline (2-oxo-4-hydroxy-4-carboxy-5-) decarboxylase)
- XDH (xanthine dehydrogenase)

Identifier: GO:1901136
Synonyms: carbohydrate derivative breakdown; carbohydrate derivative catabolism; carbohydrate derivative degradation
Parent terms: is a catabolic process; is a carbohydrate derivative metabolic process
Child terms with annotated genes: aminoglycan catabolic process (26); glycoprotein catabolic process (36); lipopolysaccharide catabolic process (1); ribonucleotide catabolic process (58); glycolipid catabolic process (14); glycerol-3-phosphate catabolic process (3); amino sugar catabolic process (13); deoxyribose phosphate catabolic process (18); glycosyl compound catabolic process (16)
